gonad morphogenesis
Drosophila melanogaster, Gene Ontology annotations

The process in which the anatomical structures of the gonads are generated and organized. A gonad is an animal organ producing gametes, e.g. the testes or the ovary in mammals.

Identifier: GO:0035262
Parent terms: is a developmental process involved in reproduction; is a animal organ morphogenesis; part of gonad development
Child terms with annotated genes: female gonad morphogenesis (1)
Aspect: biological process
Evidence codes: IGI genetic interaction; IMP mutant phenotype

Genes annotated directly (6):
- ena (enabled): involved in, IMP PMID:23300733
- foi (fear-of-intimacy): involved in, IMP PMID:16481356
- Lam (Lamin): involved in, IMP PMID:15996653
- raw (raw): involved in, IMP PMID:22575490
- shg (shotgun): involved in, IGI with foi PMID:16481356; IMP PMID:16481356
- tj (traffic jam): involved in, IMP PMID:14578908; IMP PMID:28542174

Further genes annotated to more specific terms (1):
bab2
